Photosystem
Homo sapiens, Harmonizome dataset COMPARTMENTS Text-mining Protein Localization Evidence Scores 2025

A complex located in a photosynthetic membrane that consists of a photoreaction center associated with accessory pigments and electron carriers. Examples of this component are found in Arabidopsis thaliana and in photosynthetic bacterial and archaeal species. (Gene Ontology, GO_0009521)

Link: http://amigo.geneontology.org/amigo/term/GO:0009521
Set type: cellular component
Association: protein-cellular component associations from automated text-mining of biomedical literature
Measurement: association by text-mining

Genes (1000):
BFSP2 GLIS3 TRO MYB GPR152 CYP26A1 YME1L1 APEX1 CLPP PRODH PCDHB16 MN1 PCDHGA5 ZNF346 HSPA4 ALDH18A1 SFRP4 HBS1L CYP24A1 HPGDS PRH1 PCDHB11 FDXR PRH2 FDX1
RHOD PAF1 CRY1 PPOX GSR GDPGP1 TKT RPIA TYRP1 HSP90AB1 HSP90AA1 GAPDH HSPB6 SNRK PPP3R2 PXDNL PXDN SMAD4 TKTL1 ATP4A ATP12A FBF1 HSPD1 TKTL2 CYCS
TCF15 CRY2 RPS2 GLUL CALM3 SP100 GLRX DET1 GGPS1 MTERF1 RPE CALML3 NOC2L HAO1 MB HPD SLC11A1 CALML4 CALML6 CALML5 GPX7 GPX5 TPI1 GPX3 GPX2
RPEL1 GPX6 ADCY10 FDX2 GPX8 ALAD CHORDC1 CPOX PPA1 UGP2 EEF1A1 MED4 PSCA LOC112694756 BCKDHA TSPO MT1E UROD SRI EBF3 GPKOW DHRS2 SLCO6A1 HSPE1 ADH5
EEF1A2 HSPA6 FBP1 PGK2 GLO1 FDFT1 ASMT H6PD TNFRSF11A MATK CRYZ HMBS NFYB LOX DNPH1 PPIG AMY2B NIT2 PSMD5 PGK1 AANAT ACOX1 SHMT1 RPS16 EBF1
LOC102724560 UQCRFS1 AMY1B ZBTB25 CBX8 PCNX4 AMY2A CYB5B UBL4A GOLPH3 OPHN1 CLPB UGT3A2 KLK15 ACO2 CYB5A NDUFAF3 SLC26A2 TWIST1 UGT3A1 BBX PLPP6 DNAJB1 DNAH8 CYP1A2
CA5A SLC4A7 ACO1 MYC FECH TALDO1 NFU1 ATP5IF1 SRP54 MDH2 FRZB ALDH4A1 GUSB NFYA CHRDL2 CIRBP AGO1 IGSF9 EBF2 CA3 AP4M1 PKM MAPK6 CA7 MIOX
NFYC CA6 TBL1X TP53INP1 CTRB1 ATAT1 BBOX1 CTRB2 MTR RPS15 CHRM2 RPS19 ALDH5A1 PRDX5 NOA1 ATP5F1E ACLY UGDH ACSL6 PIF1 CS RAD51 GRPEL1 ICE1 AHCY
MAPK4 DNAL1 GLMN SHMT2 ANXA8L1 ISYNA1 HTRA1 CA13 CA5B PAPSS1 FDPS NAA15 TGFBI SLC6A8 SCD EBF4 CA14 SKP1 CA1 ACSL1 CPA1 H2AC19 MYBPH SLC35A2 CA8
GBE1 SYCP2 DGAT1 RAP2A RPL12 RANGRF MAT1A BCAT1 RPS8 ZKSCAN7 TRIT1 CD151 H2AC20 PHGDH PGP TXK NADK CAMTA2 COMT PGLS TAC4 RPL36 OAT CPA2 ASNS
TXNL4B LACC1 SRMS TFAP2A POTEF DICER1 AMT RPLP2 HLA-DRB5 NFS1 BHMT2 LINS1 EPHA2 R3HCC1L GABARAPL2 CHD7 H2BC21 SLC25A21 GSTM1 ABI3 EDF1 C4A SFMBT1 CA2 LSM4
ANXA4 CA12 DHX9 IDH1 ARHGEF4 OGDH ATP5F1C IDH2 C4B RPS21 RPL22 PAQR7 RPL32 GABARAPL1 SLC31A2 HSPA8 FAR1 AZIN2 PAPSS2 FKBP2 GLDC GALM FRK AOX1 IDI2
MRRF KAT6B SERF1A RPL14 GLYATL1 DDB1 RPS12 LGALS4 CACNA1A LPO MATN1 CALR FHDC1 AGO4 PCSK5 FBXO2 GFM1 LDLR NIFK IFNA17 EARS2 ISCU BHLHE40 IL16 RPL3
UXS1 AHCYL2 EID2 MOCOS PIK3C2A PSORS1C2 CLPS EID1 NXN SLC25A1 PFKM ALDH7A1 TECRL EEF1B2 TUB SQOR RPS11 RPS3 TBX22 TSTD1 NIT1 FTO RPS18 CCNL2 RPL4
NPR1 CAMTA1 VCP CIAO3 PTGDR FEN1 NXNL2 FAU TBP GPT KRT86 NTSR1 XDH AGXT PROC MPZ BTN3A3 OPN1LW MAP3K1 PGC HSD17B8 RPS14 PMEPA1 ATOX1 EIF1B
GALE EEF2 ACAA1 DLL3 DACT1 KRT3 UAP1 CA4 GADD45G HMGCR EIF5A2 SHROOM2 EIF1 SLC50A1 C1S F9 HCFC1 PPA2 ACSBG1 RABGGTB ACKR5 LAX1 PPP1R14A CTDSPL MRS2
BLVRB SOAT1 MAP2K5 ADH1A BCO1 PHKA2 EPHB2 RNPEP HMGA1 PPP1R8 CDC5L CHML MVK MBOAT2 PYCR1 ACSL5 ZNF77 SOS1 COX6B1 GLYCTK ASRGL1 GSX1 PCBD1 AGL ACE
DBI PTGS1 GCSH HAGH DHRS4 EPRS1 BLVRA TMBIM6 BIN2 TUBA3E TUBAL3 PRPF19 HIGD1C TUBA3D TMEM37 AHCYL1 MT3 NAA30 ARG2 BATF SCAI PLPBP HSPB8 AOC1 INS
GPR161 AGXT2 P4HB LAP3 SUCO TUBA1A CEBPZ EIF5AL1 MTERF2 ECHS1 LYL1 GGH NAA35 SRRT OXA1L PPP3R1 CD1E SLC31A1 AASS TFF3 MLXIPL TBX1 HMOX1 PDF H2AZ1
TUBA8 H2BC3 PDE6B HADHB PLPP2 SOS2 UST ERVW-1 AOC3 RHAG CANX RPL18 ACOX3 POGK CLPX TUBA1C TUBA4A GIPC1 ERV3-1 FMO1 BCR ASIC3 ERVFRD-1 RBKS CD2
VDAC1 H4C7 SCGB2A2 SUOX SP3 CUTA TREH TCF20 CIAO2B ACHE SNRPA1 HSPA1B BOLA1 KDELR1 RREB1 SLC38A3 RAN TGM7 SLC39A1 H2BC4 BRD1 ZNF212 CA9 NLRX1 ARHGAP9
MMP10 HSPA2 MAF BAG1 EMG1 KRT76 CRPPA H4C15 AKR1A1 NAA38 RAI1 PDHB CYP1A1 ZNF335 TPSAB1 PPP4R1 EIF4A2 TPT1 IDI1 CLYBL HAAO SUCLG2 CCS MLST8 EIF4A1
SOAT2 SLC4A1 COX15 DGAT2 SUB1 ACAA2 GTF3A CUL1 H2BC11 TUBA1B CCDC80 ADCY8 ATG7 ACSL3 TMEM165 GZMM SEMA4F SOD2 ADGRL3 SAMM50 TXNDC17 H2BC17 CFB FBL MAP2K2
TRIM31 GAPDHS SLPI ABI1 TSFM OXSM DDX5 FXN CD1B SLC25A5 NADK2 HSPB3 AK5 FCER2 CIAO2A OPN1MW3 TRNT1 TOMM20L PRDX2 PNPT1 GMPS SERPINA1 AGFG1 ACSS2 PAICS
RACK1 H3-4 GMDS GNAT2 MAPK3 SLC7A3 ATP5F1A TXNDC9 STOM DDC H3-7 ENO1 NAT8 NISCH LY86 H2BK1 PYDC1 CDS2 ARSL GBA1 EVA1A TMEM63C ICE2 H2BW1 H2BW2
H2BC12L CREG1 CAMK2G TRIM25 HRC H2BC1 H2BC13 H3C7 H2BC18 CAMK4 TOP3A H2BC14 CTSB H2BC9 H2BC26 STIP1 H2BC5 KCNF1 ITPK1 GPT2 VDAC2 P3H3 FA2H H2BC15 SLC20A2
DAO HAO2 H3-3B CHIT1 H3-5 H2BC12 CXADR GART WIPF1 LRBA PLPP3 DEFB103A SRXN1 SLC11A2 MMP11 RNF7 SRSF1 SLC1A5 SDHA HNF1A ST8SIA4 ABCC1 GRID2 GLRX3 SLC13A4
MTERF3 MCAT EEF1D ATIC CASP3 FAM20C NDUFA9 PMPCA THAP4 ADH7 ISCA1 RCC1 CD1C PRTN3 PFKL APEX2 PAOX NABP1 COPS2 MAT2A GDF5 NTAQ1 TPSB2 PKLR FGB
EEF1G TYR SPINK1 ZNF644 CREB3L4 IGSF8 PNPO GLRX5 SLURP1 REL OPN4 ACSL4 GP2 ARSH TTR GRID1 NRIP1 SLC10A3 PMVK MITF SHC2 PEBP1 DHODH RRAD STUB1
MSRB1 JUN ASS1 SMARCA2 KLK4 CPE CAND2 PGLYRP2 PON1 FBXO3 ALDH3B1 CHIA IMMT ABCE1 GAD1 TINAGL1 MSRB2 SEC14L4 OSER1 ADH6 IL17C PLD5 MAPK1 ADH1B H2AC4
CBLL1 PYGB NFX1 CPEB1 AGO2 GATM GRHPR NDOR1 ACOT13 ABI2 IBA57 MAG CARS1 STS TNFRSF10B AMIGO1 NGB AGPAT1 QARS1 VPS72 CACNB3 RNASE8 TTC1 ATP6V0C MRI1
FTH1 PFAS NDUFAB1 BIN1 AKT1 WHR1 KRT31 PIP4K2A CCNI TFDP3 CYP51A1 ALG11 HSPBP1 PCK1 VASP TECR SERPINA3 APP MVD ANG TMEM11 ADARB1 CAGE1 FAM170A SRC
BMPR2 AOC2 UBL5 DR1 GSTZ1 SLC27A5 RAD51B GET3 CUL4B SPX ZCCHC17 DYNC1I2 SLC38A5 GUK1 SELENOI CDIPT VWA1 ZNF629 ZNF569 ZNF763 ZNF44 ZNF501 ABCC3 RETSAT ZNF436
AKR1B1 RPL5 UGT1A5 RPS5 CD55 TGDS CTSA CTPS1 SLCO1B1 SCN11A REEP5 PLAC8 NME2 CLCN2 ADCY4 SENP3 PNMA6A LRR1 PGM1 TSPAN32 UBC BCL2 SSX2 SNRNP70 NUBPL
SUGT1 MT2A NUDT14 CD48 DENND2B RBP3 TIMM17A NR1I2 ACR SPTLC1 RPL34 TAAR8 FADS2 TP53 INPP1 TBC1D1 H3C13 TPM3 PRODH2 ELF4 NUTF2 PSPH CALU UBA52 NACA2
EDIL3 ATP6V1A RBMS1 AARD HESX1 BMP1 PNMA2 UGT1A3 ALG5 WWTR1 RPS6 FUT2 PHC3 CD200 ACER3 ABCB1 POLR1A NECTIN3 CTU1 TXN2 CIB1 TRPC4AP AKR1B10 CYTIP EGLN2
PTGR3 MT1A KRCC1 PDHX HAL ABCG2 RGN GTPBP4 WNK1 CHGA TXNL1 ADARB2 ANK1 BOLA3 SENP7 DNAJC7 MARS1 TFCP2 CES1 CSE1L SLC30A1 ATP5PB PAGE1 RPL6 DLAT
SLC15A4 THBS4 C4BPA SORD NNT RPL19 BTNL2 PIGP ATG10 PDSS1 ACACA PDHA1 GOT2 FLII ATP23 TFG FUS APEH CEL ANK2 MUSK HEBP2 CTPS2 FKBP1A CPNE1
OPLAH ENTPD3 UBE2A MYOM2 GYG1 LTO1 MLIP LGALS1 SARS1 TYMS EIF4E CHKA LYRM4 ABCA3 BCHE UGT1A9 PADI1 NPIPA2 GUF1 CLDN1 ENPP1 LDHD MGAM PPIA CWC15
NBR1 CYGB NLRP3 OGDHL AARS1 HMOX2 DUSP11 SCO1 DNA2 SARS2 PAX6 ENTPD8 TMA7 SOX21 RPS6KB2 ATP2B3 CYP2B6 COX11 NAB1 WIPI1 ARIH2 PDHA2 HTR2B CARD16 ATP5PF
